Organism: Mus musculus
Source: Gene Ontology annotations
Aspect: molecular function
Evidence codes: IDA direct assay; IEA electronic annotation; IPI physical interaction; ISO sequence orthology; ISS sequence or structural similarity; TAS traceable author statement

Genes annotated directly (21):
- Agrn (agrin): enables, IDA PMID:12773545; ISS
- Apoe (apolipoprotein E): enables, IDA PMID:23676495; IEA; ISO
- Atp1a3 (ATPase, Na+/K+ transporting, alpha 3 polypeptide): enables, IPI with Agrn (occurs in regular ventricular cardiac myocyte; occurs in embryo; occurs in brain; occurs in regular ventricular cardiac myocyte; occurs in adult organism) PMID:19376779
- Chrd (chordin): enables, IDA (part of protein import; part of negative regulation of BMP signaling pathway; part of maintenance of protein location; occurs in cell surface) PMID:15381701
- Comp (cartilage oligomeric matrix protein): enables, IEA; ISO
- Dag1 (dystroglycan 1): enables, IDA PMID:10022829; IDA (has input Egflam) PMID:18641643
- Fbln7 (fibulin 7): enables, IDA PMID:29730503
- Fst (follistatin): enables, ISO; IEA
- Grem1 (gremlin 1, DAN family BMP antagonist): enables, TAS PMID:17077323
- Hpse2 (heparanase 2): enables, IEA; ISO
- Hrg (histidine-rich glycoprotein): enables, ISS; ISO
- Itgam (integrin alpha M): enables, IDA PMID:8043862
- Lpl (lipoprotein lipase): enables, ISS; IEA; ISO
- Lrrtm4 (leucine rich repeat transmembrane neuronal 4): enables, IDA PMID:23911104
- Pla2g2d (phospholipase A2, group IID): enables, IDA PMID:19564598
- Psg17 (pregnancy specific beta-1-glycoprotein 17): enables, IDA PMID:21669460
- Psg23 (pregnancy-specific beta-1-glycoprotein 23): enables, IDA PMID:21669460
- Ptprc (protein tyrosine phosphatase receptor type C): enables, IDA PMID:8043862
- Ptprs (protein tyrosine phosphatase receptor type S): enables, ISS
- Sema5a (sema domain, seven thrombospondin repeats (type 1 and type 1-like), transmembrane domain (TM) and short cytoplasmic domain, (semaphorin) 5A): enables, ISS; ISO
- Slit1 (slit guidance ligand 1): enables, ISO; IEA

Genes annotated directly: enables, ISO (5):
- Slit2 (slit guidance ligand 2)
- Lipc (lipase C, hepatic type)
- Cfh (complement component factor h)
- Cfhr4 (complement factor H-related 4)
- App (amyloid beta precursor protein)

GO term: heparan sulfate proteoglycan binding
Binding to a heparan sulfate proteoglycan, any proteoglycan containing heparan sulfate as the glycosaminoglycan carbohydrate unit.
Identifier: GO:0043395
Parent terms: is a proteoglycan binding
